# still

Organism: Homo sapiens
Source: Harmonizome dataset GeneRIF Biological Term Annotations
Set type: biological term
Association: gene-biological term associations from literature-supported statements describing functions of genes
Measurement: association by literature curation

Genes (212):
ABCA1 ABCC11 ABCD2 ACE ADGRG1 ADGRL1 ADIPOQ ADM ADRA2A AHSP ALK AMH AP3M2 APC APOE APOM APP APRG1 ARID4A ATP1A3 ATP2A2 BCHE BCL6 BIRC5 BMP2
BRCA1 BRCA2 BRD4 BRMS1 CA2 CA9 CASP2 CASP3 CCK CCKAR CD276 CD72 CD81 CDC45 CDH1 CDH13 CDH2 CEBPA CEBPB CERT1 CFTR CHRFAM7A CHRNA4 CHRNA7 CHRNB2
CLEC4M COL17A1 COXFA4L3 CRP CSNK1E CTLA4 CTNNB1 CTSK CXCR3 CYP11B2 CYP1B1 CYP3A5 DAPK1 DYRK1A EFNB2 EGFR ERBB2 ERCC1 F5 F8 FGFR1 FLT1 FMR1 FPR2 FSHB
FTL GABBR1 GADD45A GAST GCK GDF15 GH1 GJB2 GNAI1 GRK2 GRN GSK3B GSTM1 GSTT1 HAMP HCAR2 HIF1A HMCN1 HMOX1 HNF1B HNRNPD HRAS HSP90AA1 ICAM1 IDO1
IFNL3 IGFBP5 IL10 IL18 IL23R IL6 INHBB INHBC KCNH2 KLK3 KRIT1 LAMA2 LEMD3 LMAN1 LPA LRRK2 LRRTM1 LTA MAPK7 MAPK9 MAPT MARK4 MCFD2 MCM2 MET
MIF MT1A MTHFR MUSK MVK MYD88 NAA10 NCOA4 NDRG1 NES NEWENTRY NFIA NKX3-1 NMI NPY NR3C2 NTF3 OGG1 OXTR PAPPA PARK7 PCA3 PDCD1 PDE10A PDE4D
PDIA3 PDPN PGR PIK3CA PINK1 PLIN1 PML PON1 POU5F1 PPARG PPARGC1A PPP3CA PPP3CB PRNP PROM1 PSCA PTH PTK2 PTN RAF1 RBM8A RHO RIGI ROCK1 RUNX1
SBDS SCN1A SCRIB SGCA SHC1 SLC4A5 SLC6A4 SMPD1 SNCA SORT1 SPP1 SPRED1 STAT1 TARDBP TDG TGFB1 THAP9 TK1 TLR4 TLR9 TNFRSF13B TNNT2 TOP2A TP53 TP73
TPM2 TRPM2 TYMS UBD UGT1A1 USF1 UTS2R VEGFA VWF WDR1 YWHAE ZNF804A
